Meiosin (meiosis initiator)
Mus musculus, TransmiR v3, ChIP-seq

Level 1: binding at a predicted promoter (39):
- mmu-mir-6345
- mmu-mir-6929
- mmu-mir-101c
- mmu-mir-1906-1
- mmu-mir-7227
- mmu-mir-7682
- mmu-mir-3473c
- mmu-mir-342
- mmu-mir-1271
- mmu-mir-6977
- mmu-mir-6369
- mmu-mir-8109
- mmu-let-7i
- mmu-mir-7658
- mmu-mir-1970b
- mmu-mir-6539
- mmu-mir-5104b
- mmu-mir-12197
- mmu-mir-12202
- mmu-mir-7a-1
- mmu-mir-219b
- mmu-mir-138-2
- mmu-mir-3572
- mmu-mir-7655
- mmu-mir-8091
- mmu-mir-1946b
- mmu-mir-770
- mmu-mir-6236
- mmu-mir-6902
- mmu-mir-695
- mmu-mir-8097
- mmu-mir-7055
- mmu-mir-3971
- mmu-mir-5136
- mmu-mir-5119
- mmu-mir-12194
- mmu-mir-3083b
- mmu-mir-7081
- mmu-mir-1945

Level 2: binding at a promoter supported by high-throughput data (122):
- mmu-let-7a-1
- mmu-let-7d
- mmu-let-7f-1
- mmu-let-7g
- mmu-mir-103-1
- mmu-mir-103-2
- mmu-mir-128-1
- mmu-mir-1291
- mmu-mir-1306
- mmu-mir-151
- mmu-mir-188
- mmu-mir-1893
- mmu-mir-1927
- mmu-mir-1929
- mmu-mir-1947
- mmu-mir-1955
- mmu-mir-1967
- mmu-mir-1b
- mmu-mir-29b-2
- mmu-mir-29c
- mmu-mir-301a
- mmu-mir-3064
- mmu-mir-3084-1
- mmu-mir-3084-2
- mmu-mir-3087
- mmu-mir-3094
- mmu-mir-3097
- mmu-mir-3098
- mmu-mir-30a
- mmu-mir-30c-1
- mmu-mir-30c-2
- mmu-mir-30d
- mmu-mir-30e
- mmu-mir-3112
- mmu-mir-32
- mmu-mir-331
- mmu-mir-340
- mmu-mir-3473e
- mmu-mir-350
- mmu-mir-3535
- mmu-mir-3569
- mmu-mir-3618
- mmu-mir-362
- mmu-mir-463
- mmu-mir-465a
- mmu-mir-465b-1
- mmu-mir-465b-2
- mmu-mir-465c-1
- mmu-mir-465c-2
- mmu-mir-465d
- mmu-mir-470
- mmu-mir-471
- mmu-mir-491
- mmu-mir-500
- mmu-mir-501
- mmu-mir-505
- mmu-mir-5113
- mmu-mir-5116
- mmu-mir-5125
- mmu-mir-5128
- mmu-mir-5133
- mmu-mir-532
- mmu-mir-5618
- mmu-mir-5621
- mmu-mir-687
- mmu-mir-6898
- mmu-mir-6920
- mmu-mir-6925
- mmu-mir-6936
- mmu-mir-6948
- mmu-mir-6959
- mmu-mir-6967-1
- mmu-mir-6967-2
- mmu-mir-6970
- mmu-mir-6971
- mmu-mir-6975
- mmu-mir-6979
- mmu-mir-6994
- mmu-mir-6997
- mmu-mir-6999
- mmu-mir-7015
- mmu-mir-7024
- mmu-mir-7026
- mmu-mir-7030
- mmu-mir-704
- mmu-mir-7041
- mmu-mir-7042
- mmu-mir-706
- mmu-mir-7061
- mmu-mir-7068
- mmu-mir-7070
- mmu-mir-7075
- mmu-mir-7089
- mmu-mir-709
- mmu-mir-7119
- mmu-mir-719
- mmu-mir-721
- mmu-mir-7225
- mmu-mir-7238
- mmu-mir-741
- mmu-mir-742
- mmu-mir-743a
- mmu-mir-743b
- mmu-mir-744
- mmu-mir-760
- mmu-mir-7657
- mmu-mir-7669
- mmu-mir-7670
- mmu-mir-7674
- mmu-mir-7675
- mmu-mir-8092
- mmu-mir-8094
- mmu-mir-8102
- mmu-mir-8112
- mmu-mir-8114
- mmu-mir-871
- mmu-mir-872
- mmu-mir-878
- mmu-mir-880
- mmu-mir-881
- mmu-mir-883a
- mmu-mir-883b
